# PSIP1

Organism: Homo sapiens
Source: miEAA, NPInter precursor

microRNAs (3):
- hsa-mir-32
- hsa-mir-448
- hsa-mir-137
